Oral submucous fibrosis
Homo sapiens, Enrichr library Rare Diseases AutoRIF ARCHS4 Predictions

Set type: genes associated with a disease
Resource: https://amp.pharm.mssm.edu/geneshot/

Genes (200):
ABCC1, ABCD1, ACTN1, ACTN4, ADAM9, ADGRA2, AKT1, AKT1S1, ANO6, ANPEP, ANXA11, ANXA5, APH1A, ARHGEF11, ATP13A3, BCL3, BMP1, C1R, C1S, CALR, CAPN2, CAPNS1, CAPZB, CAVIN1, CD151,
CD81, CDC42EP1, CEBPB, CERS2, CFB, CHMP4B, CHPF2, CKAP4, CNOT12, COL6A1, COL6A2, CRIM1, CRTAP, CTNNA1, CTSA, CTSZ, CYFIP1, DRAM1, ECE1, EFEMP2, EHD2, EHD4, EMILIN1, ENG, EPAS1,
ERF, EXT1, FAM120A, FAM20C, FCGRT, FKBP10, FLII, FLNA, FN1, FNDC3B, FOSL2, FRMD6, FSTL1, FURIN, GAA, GALNT2, GANAB, GAS6, GNG12, GNS, GRINA, GRN, H6PD, HDLBP, HEG1,
HEXB, ICAM1, IER3, IGFBP4, IL13RA1, INF2, ISY1-RAB43, ITGB1, ITGB5, KIAA2013, KIRREL1, LAMB1, LAMB2, LAMC1, LAMP1, LASP1, LGALS1, LMNA, LOXL2, LRP1, LRP10, LRRC59, LTBP2, MAN2B1, MAPKAPK2,
METRNL, MGAT1, MGAT4B, MMP14, MOGS, MRC2, MVP, MXRA8, MYH9, MYO1C, MYO1E, MYO9B, MYOF, NAGLU, NBL1, NDST1, NECTIN2, NIBAN2, NID1, NUCB1, OAF, OGFR, OSMR, P4HB, PALM2AKAP2,
PARVA, PCK2, PDCD1LG2, PI4K2B, PLCB3, PLEKHM2, PLOD1, PLOD3, PLXNB2, PLXND1, PNPLA6, PPARD, PVR, PXDC1, RAB35, RAB5C, RCN3, RHOC, RNH1, RRAS, RRBP1, SBNO2, SDC4, SDF4, SEC61A1,
SELENOP, SEPTIN9, SHC1, SLC12A4, SLC16A3, SLC38A10, SLC39A14, SLC39A7, SLC4A2, SNX33, SNX9, SPHK1, SPSB1, SQOR, SQSTM1, SRC, STEAP3, SURF4, SYDE1, SZRD1, TAOK2, TBC1D2B, TFE3, TGFBI, TGOLN2,
TICAM1, TIMP2, TJP2, TLN1, TMBIM1, TMED9, TMEM127, TMEM214, TNFRSF1A, TNIP1, TNS3, TPD52L2, TPM4, TRAM1, TRAM2, TRIM25, TRIP10, TSPAN4, UBE2Z, UPF1, VASN, WDR1, ZC3H12A, ZDHHC5, ZYX
